Gene set: Micrencephaly corpus callosum agenesis
Species: Homo sapiens
Database: Enrichr library Rare Diseases GeneRIF Gene Lists
Set type: genes associated with a disease
Resource: https://www.ncbi.nlm.nih.gov/gene/about-generif

Genes (33):
TUBB2B, EPG5, CASK, WWOX, ZIC2, CDK5RAP2, FOXG1, RAB3GAP2, RAB3GAP1, EOMES, ZEB2, KIF15, CHRNA7, FGFR1, RNU4ATAC, RUSC2, SIN3A, AFG2A, WDR4, GLI2, HNRNPU, NDE1, SLC1A4, DMRTA2, ARX,
PNKP, ZNF148, DHCR24, STIL, AKT3, FRMD4A, ZBTB18, ASPM
